Transcription factor: ZNF35 (zinc finger protein 35)
Species: Homo sapiens
Database: ChEA3, GTEx co-expression library
Content: the 300 genes whose expression follows the factor's most closely across GTEx samples

Co-expressed genes (300):
EIF2S1, POLR2D, ZNF778, RIOK1, NAA15, TSR1, SPRTN, EEF2KMT, KATNA1, GTPBP4, UTP4, URB2, RPP38, MOCS3, THUMPD3, MRPL36, ZPR1, POLR1B, DNAJC21, NUFIP1, ERCC4, DNAJC2, TP53RK, NOL10, LRR1,
CEBPZ, TBCCD1, TWNK, PNO1, TLK2, CENPL, ZNF570, HARBI1, KLHL11, TBP, WDR3, RNASEH1, TMEM202-AS1, DCUN1D5, EMC8, LLPH, WAPL, TFAM, NUP88, TTI2, TMA16, TIPRL, RTRAF, CPSF3, TYW2,
HSPA14, MED7, C18orf21, CCT7, PSMA6, HCFC2, FAM114A2, KPNB1, SRFBP1, DCAF13, CPSF2, ESCO1, ABCF2, SUV39H2, ASXL2, GNL2, CCT5, GPN3, SDAD1, C3orf38, PCGF6, POLR3D, SLAIN2, TGS1, MRPL47,
RPF1, KIAA0586, LTV1, TRMT5, CUL1, DNTTIP2, EXOSC3, GLRX3, ZNF805, TMEM185B, GLRX2, POLR1F, UBE3C, LYAR, NUP35, NEDD1, THAP1, YBX1, HAT1, TBK1, ZNF79, SAAL1, BYSL, MAK16, TNPO3,
MCM8, TIPIN, CUL2, ELAVL1, CCDC18, GID4, VRK2, RBM27, KARS1, POLR3C, ZNF264, GART, WDR43, MTPAP, MRPL39, MED1, PYROXD1, TAF5, RIOK2, FANCM, TIGAR, IPO11, ZCCHC10, ALYREF, NOP16,
ZC3H10, WDR53, C8orf88, RPL26L1, INTS12, NIP7, GEMIN2, ZNF543, PDCD11, GTF2E1, TRIP12, NUP153, DPM1, DCAF10, ETF1, DIS3, KPNA6, CEP76, ABCF1, RRP1B, RPAP3, POLR1A, WDCP, PSMG1, MCPH1,
TRMT6, ZNF565, NAA35, NOL11, CCDC59, CDV3, FYTTD1, RRP15, ZSCAN20, GEMIN6, BZW1, RPF2, MYNN, PRMT5, ZNF829, TRMT10C, FAF1, CCT2, PARS2, UBIAD1, PSMA4, SYNJ2BP, PSMC1, SHQ1, MFAP1,
ZNF614, USP1, MKRN2, FASTKD2, NUP37, LSM12, GTPBP8, NDUFAF7, EIF2S2, PSME3, ZNF597, NOC3L, SENP8, ENTPD1-AS1, USP37, HEATR1, PRKAR2A, LCMT2, NFATC3, CCDC126, MTNAP1, UFD1, HOMEZ, CCT6A, MRM3,
GPN1, TIMM50, NUDCD1, PINX1, COPS3, PSMC3IP, SNW1, ANKRD61, RNF139, KTI12, IPO4, AP4E1, NKIRAS2, ACTL6A, MTREX, ZNF567, FERRY3, YME1L1, METTL2A, GABPB1, METAP2, CWC27, UTP15, TRAPPC2B, TSSC4,
ATP23, MED4, KRR1, USP7, ANAPC10, INTS7, MRM2, C10orf88, FIP1L1, ZNF891, PLAA, BLZF1, PRPF18, ZC3HC1, POLR2B, ZNF280C, TTF1, WBP11, TCP1, BMS1, SNAP29, CBLL1, PSME4, CSTF1, ATRIP,
SETD9, RPUSD2, TIMM23B, PTCD1, ZNF573, SSBP1, MRPS15, GSTCD, ZNF555, ACTR8, SLC35E4, HYLS1, EIF5AL1, ZKSCAN2, NKAPL, LSM1, XPO5, POLD3, FAM222B, STYX, ALG11, RAN, NIFK, NUP62, OIP5,
ZNF410, PPP3CC, PHF5A, DRG1, GTF2A2, USP25, TSLIG3A, ALKBH1, MTRF1L, ZNF71, CCT3, C4orf46, TOE1, CEP350, APOOL, TTC27, HSPA4, BRAP, EIF3B, GOSR2, DDX21, SLC25A19, KLHL27, C4orf36, SNRPG
